# MP:0002741 small olfactory bulb

Organism: Mus musculus
Source: Enrichr library MGI Mammalian Phenotype 2017
Set type: genes associated with a phenotype

Genes (39):
Zfp423 Fezf1 Nr2e1 Lrp2 Ptprs Cdk5rap2 Kat6b Wdfy3 Ctnnb1 Cnga2 Rpgrip1l Prok2 Dlx5 Sema3a Shh Prokr2 Emx2 Ncam1 Hcn4 Cit Dmrta2 Arx Id2 Chd7 Tubb2b
Dscam Foxj1 Klf7 Hesx1 Ebf3 Top2b Sox11 Omp Ebf2 Foxg1 Kif14 Ccdc88a Hydin Nek1
